Exotropia
Homo sapiens, Enrichr library DisGeNET

Set type: genes associated with a disease
Resource: https://www.disgenet.org

Genes (30):
ACADSB ADD3 ADGRG1 ATF6 ATRX ATXN3 BCOR CNGA3 CNGB3 COL4A1 DPAGT1 EFNB1 GNAT2 HADHA KIF21A LYRM7 PDE6C PDE6H PHOX2A PHOX2B PTRH2 RPGR SLC17A5 SLC6A8 SOX5
TBX1 TGFB3 TGFBR2 TUBB3 UBE3A
